Organism: Homo sapiens
Source: Enrichr library Jensen COMPARTMENTS
Set type: proteins located in a subcellular compartment
Resource: http://compartments.jensenlab.org/

Genes (33):
ADCY10 ATP5F1E CBS CLPP CSNK2A1 DNPH1 EEF1A1 GLI3 HNF1A HNMT HPSE LRBA LYPD4 MATK MT-CYB MT-TC MT-TF MT-TI MT-TN MT-TR MTERF1 NECTIN3 NFYC NLRC4 NPR1
PAF1 PTGIS RPL19 RPS11 RPS14 SLBP SLC27A1 UNK

Gene set: Plastid nucleoid
